Organism: Homo sapiens
Source: Enrichr library Rummagene kinases
Set type: gene sets mined from supplementary tables of open-access papers
Resource: https://rummagene.com/

Genes (61):
- ELP1 (elongator acetyltransferase complex subunit 1)
- IGF1R (insulin like growth factor 1 receptor)
- IGF2 (insulin like growth factor 2)
- IGF2BP1 (insulin like growth factor 2 mRNA binding protein 1)
- IGF2BP2 (insulin like growth factor 2 mRNA binding protein 2)
- IGF2BP3 (insulin like growth factor 2 mRNA binding protein 3)
- IGF2R (insulin like growth factor 2 receptor)
- IGFALS (insulin like growth factor binding protein acid labile subunit)
- IGFBP1 (insulin like growth factor binding protein 1)
- IGFBP2 (insulin like growth factor binding protein 2)
- IGFBP5 (insulin like growth factor binding protein 5)
- IGFBP6 (insulin like growth factor binding protein 6)
- IGFBPL1 (insulin like growth factor binding protein like 1)
- IGHMBP2 (immunoglobulin mu DNA binding protein 2)
- IGLL1 (immunoglobulin lambda like polypeptide 1)
- IGLL5 (immunoglobulin lambda like polypeptide 5)
- IGLON5 (IgLON family member 5)
- IGSF1 (immunoglobulin superfamily member 1)
- IGSF10 (immunoglobulin superfamily member 10)
- IGSF21 (immunoglobin superfamily member 21)
- IGSF3 (immunoglobulin superfamily member 3)
- IGSF6 (immunoglobulin superfamily member 6)
- IGSF8 (immunoglobulin superfamily member 8)
- IK (IK cytokine)
- IKBKB (inhibitor of nuclear factor kappa B kinase subunit beta)
- IKBKE (inhibitor of nuclear factor kappa B kinase subunit epsilon)
- IKBKG (inhibitor of nuclear factor kappa B kinase regulatory subunit gamma)
- IKZF1 (IKAROS family zinc finger 1)
- IKZF5 (IKAROS family zinc finger 5)
- IL10RA (interleukin 10 receptor subunit alpha)
- IL10RB (interleukin 10 receptor subunit beta)
- IL11 (interleukin 11)
- IL11RA (interleukin 11 receptor subunit alpha)
- IL12A (interleukin 12A)
- IL12RB1 (interleukin 12 receptor subunit beta 1)
- IL12RB2 (interleukin 12 receptor subunit beta 2)
- IL13 (interleukin 13)
- IL13RA1 (interleukin 13 receptor subunit alpha 1)
- IL15 (interleukin 15)
- IL15RA (interleukin 15 receptor subunit alpha)
- IL16 (interleukin 16)
- IL17A (interleukin 17A)
- IL17B (interleukin 17B)
- IL17C (interleukin 17C)
- IL17F (interleukin 17F)
- IL17RA (interleukin 17 receptor A)
- IL17RB (interleukin 17 receptor B)
- IL17RC (interleukin 17 receptor C)
- IL17RE (interleukin 17 receptor E)
- IL18 (interleukin 18)
- IL18BP (interleukin 18 binding protein)
- IL18RAP (interleukin 18 receptor accessory protein)
- IL1B (interleukin 1 beta)
- IL1R1 (interleukin 1 receptor type 1)
- IL1R2 (interleukin 1 receptor type 2)
- IL1RAP (interleukin 1 receptor accessory protein)
- IL1RAPL1 (interleukin 1 receptor accessory protein like 1)
- IL36A (interleukin 36 alpha)
- IL36B (interleukin 36 beta)
- IL38 (interleukin 38)
- JCHAIN (joining chain of multimeric IgA and IgM)

Set: PMC3930188-813067.f1.pdf-69-IGF1R IGF1R
Study: PMC3930188
